PMC10115638-41591 2023 2255 MOESM4 ESM.xlsx-CNS NB FOXR2 deletions-Unnamed 2 FOXR2
Homo sapiens, Enrichr library Rummagene transcription factors

Study: PMC10115638
Set type: gene sets mined from supplementary tables of open-access papers
Resource: https://rummagene.com/

Genes (222):
CAMTA1, NPPB, KCNAB2, MEGF6, PLEKHG5, MFAP2, FBXO42, UBXN10, EIF4G3, FBXO44, IGSF21, TMEM82, MRTO4, SLC2A5, AADACL4, CFAP107, PLA2G2C, GPR153, GALE, SRSF10, PADI3, SRARP, NPPA, UTS2, MICOS10-NBL1,
ECE1, MICOS10, PAX7, LUZP1, RPL11, DDI2, PLA2G5, UQCRHL, VWA5B1, UBIAD1, TPRG1L, CELA2B, ARHGEF16, DFFB, MTHFR, ZBTB17, TCEA3, PRXL2B, C1QA, FAM43B, PLA2G2A, KDM1A, TP73, PEX14, THAP3,
DISP3, AGMAT, ACOT7, HES2, HES5, OTUD3, CASP9, MAD2L2, RNF186, NPHP4, ERRFI1, ARHGEF10L, PRDM2, CELA3A, TNFRSF8, ZBTB48, USP48, DHRS3, ESPN, DDOST, CELA2A, PER3, CAPZB, CLCN6, KIAA2013,
MTOR, TARDBP, AJAP1, PGD, WNT4, LRRC38, SPATA21, TAS1R1, HP1BP3, PLOD1, CORT, PEX10, KAZN, RNF207, FUCA1, LDLRAD2, EMC1, PLA2G2E, ZBTB40, HES3, SLC66A1, C1QC, CLSTN1, HTR1D, CELA3B,
KLHDC7A, EFHD2, AKR7L, FBXO6, CEP104, C1QB, UBR4, TMEM51, ACTRT2, ALDH4A1, ICMT, PNRC2, SPEN, TNFRSF14, PADI1, RPL22, RCC2, CNR2, IFFO2, SLC2A7, TNFRSF25, CENPS-CORT, NBL1, CTNNBIP1, MASP2,
FHAD1, PADI4, PLA2G2D, DFFA, ZNF436, RERE, HNRNPR, KIF1B, DNAJC16, PHF13, LRRC47, CA6, PDPN, HSPB7, CDC42, PINK1, EPHA8, ID3, VPS13D, AGTRAP, MIIP, PLA2G2F, SZRD1, SLC45A1, CLCNKB,
PLCH2, CPLANE2, TMCO4, PLEKHM2, CENPS, AADACL3, TAS1R2, SH2D5, EPHB2, SDHB, TNFRSF1B, NMNAT1, VAMP3, HTR6, CCDC27, AKR7A3, ANGPTL7, HSPG2, UQCRH, ELOA, TTC34, MYOM3, PRDM16, RBP7, CHD5,
H6PD, LYPLA2, CROCC, UBE4B, MUL1, SRM, NOL9, AKR7A2, ARHGEF19, CLCNKA, CTRC, SLC25A34, EXOSC10, HMGCL, FBLIM1, TNFRSF9, PITHD1, CDA, PARK7, PIK3CD, FBXO2, WRAP73, RAP1GAP, PANK4, ASAP3,
NECAP2, MMEL1, CAMK2N1, KLHL21, LZIC, TMEM201, CASZ1, ENO1, ALPL, KIF17, GPR157, DRAXIN, PADI2, SLC25A33, SPSB1, EPHA2, FAM131C, MFN2, ATP13A2, PADI6, DNAJC11, E2F2
